# developmental and epileptic encephalopathy 36

Organism: Drosophila melanogaster
Source: Alliance of Genome Resources disease annotations
Evidence codes: IEA electronic annotation

A developmental and epileptic encephalopathy characterized by X-linked dominant inheritance of infantile onset of seizures, delayed psychomotor development and in some patients dysmorphic features that has material basis in heterozygous mutation in the ALG13 gene on chromosome Xq23.

Associated genes (2):
- otu (ovarian tumor): implicated via orthology, IEA based on ALG13 (Hsa)
- Alg13 (Alg13 UDP-N-acetylglucosaminyltransferase subunit): implicated via orthology, IEA based on ALG13 (Hsa)

Identifier: DOID:0080470
Synonyms: ALG13-RELATED CONDITION; DEE36; early infantile epileptic encephalopathy 36; EIEE36
Parent terms: is a congenital disorder of glycosylation type I; is a early infantile epileptic encephalopathy; is a X-linked dominant disease; is a developmental and epileptic encephalopathy
